Organism: Drosophila melanogaster
Source: FlyEnrichr library GO Biological Process GeneRIF
Set type: genes linked to the term through PubMed papers that mention both

Genes (9):
- cry (cryptochrome)
- CSN6 (COP9 signalosome subunit 6)
- Diedel (diedel)
- GNBP3 (Gram-negative bacteria binding protein 3)
- mu2 (mutator 2)
- Sfmbt (Scm-related gene containing four mbt domains)
- Sh (Shaker)
- Sxl (Sex lethal)
- Unr (Upstream of N-ras)

Set: response to X-ray (GO:0010165)
